# ZBTB7B (zinc finger and BTB domain containing 7B)

Organism: Homo sapiens
Source: ChEA3 tissue library, pancreas
Content: genes co-expressed with the factor in samples of this tissue

Co-expressed genes (300):
AXIN1, RAB40C, ZNF213, CCDC9, RNPEPL1, RABEP2, MAP3K11, RFX1, DGKQ, KMT2B, REXO1, CTDSP1, CAPN10, UBALD1, LZTS2, BRF1, E4F1, PACS2, CSNK1G2, MARK2, CEP170B, ESRRA, TBC1D10B, MNT, PRR12,
ABHD17A, DGKZ, FBRS, ZNF205, ARHGEF16, FZR1, HGS, SRC, CAPN15, ELMO3, MFSD12, DVL1, CACTIN, FAAP100, STK11, BRAT1, TRIM11, MVP, POLRMT, PHRF1, GRK2, CIC, PPP1R12C, PIP5K1C, BCAR1,
CTBP1, SIRT7, CDC42BPG, FBXW5, INTS11, XAB2, TRABD, DDX51, ZBTB7A, AGAP3, TECPR1, SLC8B1, FHIP1B, ZGPAT, PLEKHH3, PFKL, MIGA2, PRR5, MROH1, MAP2K7, PLEKHN1, OSBPL5, CASKIN2, MAFK, TRAPPC14,
EPN1, CNOT12, TSNARE1, CLCN7, NAA60, ZNF513, MGRN1, TEPSIN, ERF, WDR81, MED15, PIGQ, ZNF865, CARD10, BTBD2, NCOR2, SPPL2B, GRAMD1A, ZNF316, LLGL2, RHOT2, ZNF276, TRPM4, ZNF335, HDAC10,
SH2B1, ZNF707, MGLL, PKD1P6, ANKMY1, DHX34, FCSK, DENND4B, PGAP6, POLM, ANKRD9, PICK1, LRFN4, NFKB2, ARHGEF1, D2HGDH, ANAPC2, DUS1L, CASZ1, TBC1D17, DGAT1, PNPLA2, STXBP2, ABTB1, EML3,
SELENOO, TSC2, ZYX, MIB2, ANKRD11, ZFTRAF1, SIGIRR, WDR24, ASB6, SCRIB, C1orf159, COQ8B, SLC67A1, SURF6, LMF2, TMEM259, ZFPM1, FBXL8, CC2D1A, FHIP2B, TMCO4, CNKSR1, AHDC1, MAU2, EHBP1L1,
ULK3, CICP14, STRN4, ZNF598, ATG2A, CLASRP, FBXO46, NUMA1, RNF31, RP11-1212A22.1, SIX5, PWWP2B, ZNF646, ESRP2, OGFR, CDK11B, BICRA, SBF1, SGSM3, CPTP, SF3A2, SH3GLB2, SBNO2, EGLN2, CIAO3,
RARA, RPUSD1, GAS2L1, AKAP17A, SSH3, HSF1, ATP13A1, ATP13A2, ZNF517, TJP3, FASTK, NR1H2, MED25, PLXNB2, TESK1, WDR90, TAOK2, RTKN, LZTR1, ZNF444, VPS9D1, TUBGCP6, OPLAH, TNRC18, ZMIZ2,
SLC26A1, INO80E, LIME1, SLC12A9, ZBTB17, GGA1, TRMT2A, ARHGEF10L, AGAP5, PKP3, DMWD, PPP1R37, SACK1E, IL17RC, LRRC14, CXXC1, KIFC2, ARRDC1, MAPK8IP3, PPP6R1, VPS37B, MAN2C1, GNA11, RASSF7, PLA2G6,
RGL2, ABCC10, ANKRD13D, DOCK6, RAB43, GSDMD, CRACR2B, AP5Z1, ZDHHC8, ANKS3, NRBP2, ADCK5, BAIAP2L2, IDUA, TRIM47, CABIN1, TELO2, RABL6, SPSB3, ACAP3, RAB11FIP3, SLC39A13, VWA2, FLYWCH1, IQCE,
RP11-680G24.4, INO80B, PPIL2, CPSF1, MICALL2, PIDD1, CDC37, SYMPK, RP11-274B21.3, TMEM63A, WASH7P, ARRDC2, SHARPIN, GAK, SAMD10, TCIRG1, AP3D1, SH2D3A, TRIOBP, UCKL1, PRKD2, DENND6B, ARHGAP27, PIM3, DCAF15,
MTA1, DNM2, LRRC45, EVI5L, SETD1B, ENGASE, ADAT3, ATP6V0CP1, ZNF710, MBD3, MIER2, LRSAM1, TRADD, CROCC, FHOD1, EME2, PKD1, ZNF526, PSD4, WASH6P, INPP5E, ZNF687, PPP1R16A, ATAD3B, BCL3
